Phenotype: Right aortic arch with mirror image branching
Species: Homo sapiens
Database: Human Phenotype Ontology gene annotations
Description: The aortic arch crosses the right mainstem bronchus and not the left mainstem bronchus, but does not result in the creation of a vascular ring. The first branch is the left brachiocephalic artery which divides into the left carotid artery and left subclavian artery, the second branch is the right carotid artery, the third branch is the right subclavian artery.
Identifier: HP:0002627
Parent terms: is a Right aortic arch

Genes with this phenotype in their diseases (7):
- CRELD1 (CRELD disulfide isomerase 1): atrioventricular septal defect, susceptibility to, 2 (OMIM:606217, 1/3)
- DGCR2 (DiGeorge syndrome critical region gene 2): velocardiofacial syndrome (OMIM:192430)
- TBX1 (T-box transcription factor 1): DiGeorge syndrome (OMIM:188400); velocardiofacial syndrome (OMIM:192430)
- STRA6 (signaling receptor and transporter of retinol STRA6): microphthalmia, syndromic 9 (OMIM:601186)
- DGCR8 (DGCR8 microprocessor complex subunit): velocardiofacial syndrome (OMIM:192430)
- DGCR6 (DiGeorge syndrome critical region gene 6): velocardiofacial syndrome (OMIM:192430)
- ESS2 (ess-2 spliceosome associated protein): velocardiofacial syndrome (OMIM:192430)
